Gene class: Elevated expression in Neuroendocrine cells (cell type)
Species: Homo sapiens
Database: Human Protein Atlas

Genes (288):
- A1CF: (cell type enhanced, 262.4 nCPM)
- ABCC8: (cell type enhanced, 61.5 nCPM)
- ADGRG4: (group enriched, 127.5 nCPM)
- AGTR1: (cell type enhanced, 42.9 nCPM)
- AMER3: (cell type enhanced, 15.2 nCPM)
- AMIGO3: (cell type enhanced, 1.4 nCPM)
- ANKRD40CL: (cell type enhanced, 21.3 nCPM)
- AP3B2: (cell type enhanced, 73.8 nCPM)
- ARC: (cell type enhanced, 82.6 nCPM)
- ARFGEF3: (cell type enhanced, 391.9 nCPM)
- ARL14: (cell type enhanced, 55.6 nCPM)
- ARL6IP4 (ARF like GTPase 6 interacting protein 4): (cell type enhanced, 75.3 nCPM)
- ARPC4-TTLL3: (cell type enhanced, 11.7 nCPM)
- ARX: (cell type enhanced, 75.3 nCPM)
- ASCL1: (cell type enhanced, 47.7 nCPM)
- ASIC5 (acid sensing ion channel subunit family member 5): (cell type enriched, 5.6 nCPM)
- ASPHD1: (cell type enhanced, 53.1 nCPM)
- BEX1: (cell type enhanced, 150.3 nCPM)
- BEX5 (brain expressed X-linked 5): (cell type enhanced, 62.4 nCPM)
- BNIP5: (cell type enhanced, 91.2 nCPM)
- BRINP3: (cell type enhanced, 175.8 nCPM)
- BTBD17: (cell type enhanced, 6.1 nCPM)
- C2CD4B: (cell type enhanced, 130.1 nCPM)
- C2CD4C: (cell type enhanced, 4.3 nCPM)
- C3orf80: (cell type enhanced, 7.4 nCPM)
- C6orf141: (cell type enhanced, 101.6 nCPM)
- C6orf58: (cell type enhanced, 24.5 nCPM)
- CACNA1A: (cell type enhanced, 1660.7 nCPM)
- CACNB2: (cell type enhanced, 1410.7 nCPM)
- CBLN2: (cell type enhanced, 13.8 nCPM)
- CCK: (cell type enhanced, 171.7 nCPM)
- CCKBR (cholecystokinin B receptor): (group enriched, 32.3 nCPM)
- CCL15: (cell type enhanced, 2.6 nCPM)
- CDH17: (cell type enhanced, 293.0 nCPM)
- CDHR3: (cell type enhanced, 619.2 nCPM)
- CDK5R2: (cell type enhanced, 25.9 nCPM)
- CDX1: (cell type enhanced, 64.5 nCPM)
- CDX2: (cell type enhanced, 52.6 nCPM)
- CEACAM20: (group enriched, 32.1 nCPM)
- CELF3: (cell type enhanced, 54.6 nCPM)
- CES3: (cell type enhanced, 24.9 nCPM)
- CFAP65: (cell type enhanced, 54.8 nCPM)
- CFC1 (cryptic, EGF-CFC family member 1): (cell type enhanced, 33.0 nCPM)
- CHGA: (cell type enriched, 599.2 nCPM)
- CHGB: (cell type enhanced, 1086.9 nCPM)
- CHRM4: (cell type enhanced, 3.5 nCPM)
- CHRNB2: (cell type enhanced, 4.3 nCPM)
- CHST5: (cell type enhanced, 8.5 nCPM)
- CIROZ: (group enriched, 27.8 nCPM)
- CLRN3: (cell type enhanced, 38.4 nCPM)
- CNIH2: (cell type enhanced, 24.0 nCPM)
- COL2A1: (cell type enhanced, 42.7 nCPM)
- CPLX1: (cell type enhanced, 44.7 nCPM)
- CPLX2: (cell type enhanced, 39.1 nCPM)
- CRYBA2: (group enriched, 938.2 nCPM)
- CXXC4: (cell type enhanced, 73.8 nCPM)
- CYP2W1: (cell type enhanced, 42.8 nCPM)
- DDC: (cell type enhanced, 32.9 nCPM)
- DEPP1: (cell type enhanced, 166.6 nCPM)
- DIRAS3: (cell type enhanced, 39.4 nCPM)
- DISP2: (cell type enhanced, 20.9 nCPM)
- DLL4: (cell type enhanced, 39.1 nCPM)
- DNAJC12: (cell type enhanced, 160.5 nCPM)
- DNAJC22: (cell type enhanced, 32.0 nCPM)
- DNASE1L2: (cell type enhanced, 2.5 nCPM)
- DPP4: (cell type enhanced, 100.9 nCPM)
- DSG4: (cell type enhanced, 2.2 nCPM)
- DUSP26: (cell type enhanced, 23.3 nCPM)
- EGR3: (cell type enhanced, 121.4 nCPM)
- EGR4: (cell type enhanced, 48.4 nCPM)
- ENSG00000173366: (cell type enhanced, 1.2 nCPM)
- ENSG00000262660: (cell type enhanced, 13.3 nCPM)
- ENSG00000267952: (cell type enhanced, 1.9 nCPM)
- ENSG00000270249: (cell type enhanced, 1.3 nCPM)
- ENSG00000273154: (cell type enhanced, 1.8 nCPM)
- ENSG00000279073: (cell type enhanced, 8.9 nCPM)
- ENSG00000283765: (group enriched, 1.2 nCPM)
- ENSG00000286015: (cell type enhanced, 13.4 nCPM)
- EPHB2: (cell type enhanced, 100.4 nCPM)
- EPS8L3: (cell type enhanced, 56.7 nCPM)
- ETV1: (cell type enhanced, 170.5 nCPM)
- FEV: (cell type enriched, 565.8 nCPM)
- FGFBP3: (cell type enhanced, 16.3 nCPM)
- FOXA1: (cell type enhanced, 89.7 nCPM)
- FOXA2: (cell type enhanced, 40.7 nCPM)
- FOXA3: (cell type enhanced, 40.5 nCPM)
- FOXD2: (cell type enhanced, 7.6 nCPM)
- GABARAP: (cell type enhanced, 252.7 nCPM)
- GAL3ST2: (cell type enhanced, 4.5 nCPM)
- GAST: (group enriched, 382.7 nCPM)
- GCH1: (cell type enhanced, 317.9 nCPM)
- GCLC: (cell type enhanced, 358.7 nCPM)
- GFRA3: (group enriched, 62.5 nCPM)
- GHRL: (cell type enriched, 12020.2 nCPM)
- GIP: (cell type enriched, 125.8 nCPM)
- GIPR: (cell type enhanced, 82.0 nCPM)
- GLP1R: (cell type enhanced, 8.0 nCPM)
- GLYATL3: (cell type enhanced, 10.3 nCPM)
- GNG4: (cell type enhanced, 90.8 nCPM)
- GNRH2: (cell type enhanced, 3.7 nCPM)
- GPBAR1: (cell type enhanced, 45.2 nCPM)
- GPC2: (cell type enhanced, 6.3 nCPM)
- GPR119: (group enriched, 11.8 nCPM)
- GPR160 (G protein-coupled receptor 160): (cell type enhanced, 277.7 nCPM)
- GPR3 (G protein-coupled receptor 3): (cell type enhanced, 2.7 nCPM)
- GPR42: (cell type enhanced, 1.4 nCPM)
- GRPR: (cell type enhanced, 3.6 nCPM)
- GUCY2C: (cell type enhanced, 445.2 nCPM)
- H4C11: (cell type enhanced, 20.9 nCPM)
- HCRT: (cell type enhanced, 5.7 nCPM)
- HDC: (cell type enhanced, 100.1 nCPM)
- HEPACAM2: (cell type enhanced, 232.5 nCPM)
- HEPH: (cell type enhanced, 76.9 nCPM)
- HGD: (cell type enhanced, 93.1 nCPM)
- HNF1A: (cell type enhanced, 10.5 nCPM)
- HNF4A: (cell type enhanced, 168.2 nCPM)
- HNF4G: (cell type enhanced, 197.9 nCPM)
- HOXA9: (cell type enhanced, 24.8 nCPM)
- HOXB13: (cell type enhanced, 64.4 nCPM)
- HOXB9: (group enriched, 6.3 nCPM)
- HOXD10: (cell type enhanced, 38.8 nCPM)
- HOXD11 (homeobox D11): (cell type enhanced, 5.1 nCPM)
- HOXD12: (cell type enhanced, 5.1 nCPM)
- HOXD13: (cell type enhanced, 7.8 nCPM)
- HSD11B1L: (cell type enhanced, 7.8 nCPM)
- IGFBPL1: (cell type enhanced, 14.6 nCPM)
- IGLV1-44: (cell type enhanced, 1.4 nCPM)
- IHH: (cell type enhanced, 54.0 nCPM)
- IL20RA: (cell type enhanced, 87.1 nCPM)
- INSL5: (cell type enriched, 4175.8 nCPM)
- INSM1: (cell type enhanced, 292.9 nCPM)
- INSRR: (cell type enhanced, 8.9 nCPM)
- ISL1: (cell type enhanced, 62.5 nCPM)
- ISX: (cell type enhanced, 10.1 nCPM)
- KCNB2: (cell type enhanced, 864.1 nCPM)
- KCNH6: (cell type enhanced, 42.3 nCPM)
- KCNJ6: (cell type enhanced, 126.9 nCPM)
- KCNK3: (cell type enhanced, 49.4 nCPM)
- KCNV1: (cell type enhanced, 5.6 nCPM)
- KCTD12: (cell type enhanced, 405.6 nCPM)
- KIF12 (kinesin family member 12): (cell type enhanced, 86.6 nCPM)
- KIF19: (cell type enhanced, 24.0 nCPM)
- KLB: (cell type enhanced, 24.9 nCPM)
- KRT20: (cell type enhanced, 20.6 nCPM)
- KRT40: (cell type enhanced, 1.4 nCPM)
- KRTAP4-1 (keratin associated protein 4-1): (cell type enhanced, 2.2 nCPM)
- LAG3: (cell type enhanced, 14.2 nCPM)
- LCN15: (cell type enriched, 1256.0 nCPM)
- LFNG: (cell type enhanced, 40.0 nCPM)
- LHX5: (cell type enriched, 18.7 nCPM)
- LMX1A: (group enriched, 250.1 nCPM)
- LYSMD2: (cell type enhanced, 80.1 nCPM)
- MAFA: (cell type enhanced, 19.0 nCPM)
- MANEAL: (cell type enhanced, 16.6 nCPM)
- MAOB: (cell type enhanced, 242.5 nCPM)
- MAPK8IP2: (cell type enhanced, 19.2 nCPM)
- MARCHF4: (cell type enhanced, 96.9 nCPM)
- MARCKSL1: (cell type enhanced, 524.3 nCPM)
- MBOAT4: (group enriched, 41.7 nCPM)
- MCOLN3 (mucolipin TRP cation channel 3): (cell type enhanced, 88.8 nCPM)
- MDK: (cell type enhanced, 789.7 nCPM)
- MLN: (cell type enriched, 1622.6 nCPM)
- MLXIPL: (cell type enhanced, 114.0 nCPM)
- MNX1: (cell type enhanced, 46.1 nCPM)
- MRPL53: (cell type enhanced, 22.0 nCPM)
- MS4A8: (group enriched, 670.9 nCPM)
- MUC13: (cell type enhanced, 200.1 nCPM)
- MYO7B: (cell type enhanced, 83.3 nCPM)
- NALF2: (cell type enhanced, 6.2 nCPM)
- NDUFA13: (cell type enhanced, 288.2 nCPM)
- NEUROD1: (group enriched, 66.8 nCPM)
- NEUROD2: (group enriched, 11.0 nCPM)
- NEUROG3: (cell type enhanced, 2.7 nCPM)
- NKX2-2: (group enriched, 121.7 nCPM)
- NOBOX (NOBOX oogenesis homeobox): (cell type enhanced, 1.3 nCPM)
- NPC1L1: (cell type enhanced, 6.3 nCPM)
- NPW: (cell type enhanced, 303.1 nCPM)
- NR0B2: (cell type enhanced, 23.0 nCPM)
- NTS: (cell type enriched, 6928.2 nCPM)
- NXPE2 (neurexophilin and PC-esterase domain family member 2): (cell type enhanced, 11.6 nCPM)
- OR51E1: (cell type enhanced, 49.0 nCPM)
- OR51E2: (group enriched, 51.4 nCPM)
- OR52E5: (cell type enhanced, 1.4 nCPM)
- PAM: (cell type enhanced, 1549.3 nCPM)
- PAPPA2: (cell type enhanced, 256.6 nCPM)
- PAX4: (group enriched, 43.3 nCPM)
- PCSK1 (proprotein convertase subtilisin/kexin type 1): (group enriched, 204.4 nCPM)
- PCSK1N: (cell type enhanced, 4146.1 nCPM)
- PDX1: (cell type enhanced, 10.6 nCPM)
- PELI3: (cell type enhanced, 20.9 nCPM)
- PHGR1 (proline, histidine and glycine rich 1): (cell type enhanced, 4016.6 nCPM)
- PIMREG: (cell type enhanced, 6.2 nCPM)
- PLCXD2: (cell type enhanced, 39.8 nCPM)
- PLCXD3: (cell type enhanced, 179.6 nCPM)
- POU4F1: (cell type enhanced, 1.7 nCPM)
- PPP1R14D: (cell type enhanced, 46.5 nCPM)
- PRAC1: (group enriched, 397.4 nCPM)
- PRAC2: (cell type enhanced, 15.7 nCPM)
- PRRT1B: (cell type enhanced, 8.2 nCPM)
- PTPRN2: (cell type enhanced, 573.4 nCPM)
- PYY: (cell type enriched, 21711.6 nCPM)
- QDPR: (cell type enhanced, 220.7 nCPM)
- RAB26: (cell type enhanced, 124.8 nCPM)
- RAB3B: (cell type enhanced, 199.5 nCPM)
- RAB3C: (cell type enhanced, 374.1 nCPM)
- RAB6D: (cell type enhanced, 1.5 nCPM)
- RADX: (cell type enhanced, 51.7 nCPM)
- RAP1GAP2: (cell type enhanced, 430.6 nCPM)
- RASSF6: (cell type enhanced, 202.7 nCPM)
- RBBP8NL: (cell type enhanced, 34.5 nCPM)
- RCOR2: (cell type enhanced, 6.5 nCPM)
- RDH5: (cell type enhanced, 4.7 nCPM)
- REG4: (group enriched, 5724.4 nCPM)
- RFX3: (cell type enhanced, 852.7 nCPM)
- RFX6: (group enriched, 262.3 nCPM)
- RGS17: (cell type enhanced, 108.0 nCPM)
- RGS7: (cell type enhanced, 615.5 nCPM)
- RIIAD1: (cell type enhanced, 43.3 nCPM)
- RIMBP2: (cell type enhanced, 475.4 nCPM)
- RIPK3: (cell type enhanced, 2.6 nCPM)
- RIPPLY2: (cell type enhanced, 7.1 nCPM)
- RIPPLY3: (cell type enhanced, 2.3 nCPM)
- RNASE4: (cell type enhanced, 73.1 nCPM)
- RNASEK-C17orf49: (cell type enhanced, 3.3 nCPM)
- RNF186: (cell type enhanced, 64.1 nCPM)
- RPRML: (group enriched, 48.1 nCPM)
- RTL5: (cell type enhanced, 11.6 nCPM)
- RUNDC3A: (cell type enhanced, 29.8 nCPM)
- RXFP4: (cell type enriched, 51.0 nCPM)
- SACK1E (scaffolding CK1 anchoring protein E): (cell type enhanced, 72.8 nCPM)
- SAMD3: (cell type enhanced, 221.4 nCPM)
- SATB2: (cell type enhanced, 239.7 nCPM)
- SCAMP5: (cell type enhanced, 111.5 nCPM)
- SCG2: (cell type enhanced, 280.8 nCPM)
- SCG3: (cell type enhanced, 150.1 nCPM)
- SCN3A: (cell type enhanced, 158.6 nCPM)
- SCT: (group enriched, 764.0 nCPM)
- SDK2: (cell type enhanced, 102.6 nCPM)
- SELENOH (selenoprotein H): (cell type enhanced, 102.2 nCPM)
- SEMA6D: (cell type enhanced, 235.0 nCPM)
- SEZ6L2 (seizure related 6 homolog like 2): (cell type enhanced, 115.1 nCPM)
- SIDT1: (cell type enhanced, 147.5 nCPM)
- SLC18A1: (group enriched, 207.1 nCPM)
- SLC18A2: (cell type enhanced, 79.0 nCPM)
- SLC29A4: (cell type enhanced, 112.1 nCPM)
- SLC38A11: (cell type enhanced, 657.4 nCPM)
- SLC5A8: (cell type enhanced, 6.9 nCPM)
- SLC6A7: (cell type enhanced, 18.2 nCPM)
- SMIM32: (group enriched, 36.3 nCPM)
- SMPD3 (sphingomyelin phosphodiesterase 3): (cell type enhanced, 76.9 nCPM)
- SNAP25: (cell type enhanced, 264.5 nCPM)
- SOWAHA: (cell type enhanced, 22.2 nCPM)
- SPRED3 (sprouty related EVH1 domain containing 3): (cell type enhanced, 27.0 nCPM)
- SPRN: (cell type enhanced, 1.9 nCPM)
- SST: (group enriched, 3600.0 nCPM)
- SSTR1: (cell type enhanced, 19.6 nCPM)
- SSTR2: (cell type enhanced, 3.5 nCPM)
- SSTR5: (group enriched, 15.8 nCPM)
- STX1A (syntaxin 1A): (cell type enhanced, 44.0 nCPM)
- STXBP5L: (cell type enhanced, 322.7 nCPM)
- SV2C: (cell type enhanced, 193.1 nCPM)
- SYP: (cell type enhanced, 95.0 nCPM)
- SYT13: (cell type enhanced, 258.0 nCPM)
- SYT5: (cell type enhanced, 36.0 nCPM)
- SYT7: (cell type enhanced, 73.2 nCPM)
- TAAR1: (group enriched, 4.2 nCPM)
- TAC3: (cell type enhanced, 10.2 nCPM)
- TM4SF4: (cell type enhanced, 234.8 nCPM)
- TM4SF5 (transmembrane 4 L six family member 5): (cell type enhanced, 192.1 nCPM)
- TMEM132D: (cell type enhanced, 155.7 nCPM)
- TMEM198: (cell type enhanced, 16.4 nCPM)
- TMEM200A: (cell type enhanced, 59.1 nCPM)
- TMEM236: (cell type enhanced, 44.3 nCPM)
- TMEM63C: (cell type enhanced, 21.4 nCPM)
- TMEM74B: (cell type enhanced, 17.9 nCPM)
- TMEM86B: (cell type enhanced, 19.9 nCPM)
- TOX: (cell type enhanced, 698.2 nCPM)
- TPH1: (cell type enriched, 570.3 nCPM)
- TRPC7: (cell type enhanced, 20.1 nCPM)
- UCN3: (cell type enriched, 212.0 nCPM)
- UCP2: (cell type enhanced, 201.4 nCPM)
- URAD: (cell type enhanced, 23.5 nCPM)
- USH1C: (cell type enhanced, 88.3 nCPM)
- VIL1: (cell type enhanced, 128.7 nCPM)
- VSTM2L: (cell type enhanced, 51.6 nCPM)
- VWA5B2: (cell type enhanced, 85.8 nCPM)
- WNT4: (cell type enhanced, 30.5 nCPM)
- ZCCHC18: (cell type enhanced, 4.0 nCPM)
